Organism: Homo sapiens
Source: miEAA, GO Annotations indirect mature

microRNAs (25):
hsa-let-7a-2-3p, hsa-let-7g-3p, hsa-miR-106b-5p, hsa-miR-1208, hsa-miR-125a-3p, hsa-miR-128-3p, hsa-miR-148b-3p, hsa-miR-182-3p, hsa-miR-186-5p, hsa-miR-26b-5p, hsa-miR-32-5p, hsa-miR-34c-3p, hsa-miR-375-3p, hsa-miR-3924, hsa-miR-431-5p, hsa-miR-500a-3p, hsa-miR-5580-3p, hsa-miR-584-5p, hsa-miR-6760-3p, hsa-miR-9-5p, hsa-miR-92a-3p, hsa-miR-92b-3p, hsa-miR-93-3p, hsa-miR-99a-5p, hsa-miR-99b-5p

microRNA set: heart process (GO:0003015)
